Organism: Dictyostelium discoideum
Source: Gene Ontology annotations
Aspect: molecular function
Evidence codes: IEA electronic annotation

Genes annotated directly (3):
- DDB_G0271904: enables, IEA
- DDB_G0290857 (hypothetical protein): enables, IEA
- pckA: enables, IEA

Further genes annotated to more specific terms (1):
- DDB_G0287723 (hypothetical protein)

GO term: phosphoenolpyruvate carboxykinase activity
Catalysis of the reaction: phosphate + oxaloacetate = phosphoenolpyruvate + CO2 + other reaction products.
Identifier: GO:0004611
Parent terms: is a carboxy-lyase activity
Child terms with annotated genes: phosphoenolpyruvate carboxykinase (ATP) activity (2); phosphoenolpyruvate carboxykinase (GTP) activity (1); phosphoenolpyruvate carboxylase activity (1)
